# cataract, alopecia, oral mucosal disorder, and psoriasis-like syndrome

Organism: Xenopus laevis
Source: Alliance of Genome Resources disease annotations
Evidence codes: IEA electronic annotation

A syndrome characterized by early-onset lens cataract, generalized nonscarring alopecia, oral mucosal disorder, and severe psoriasiform skin lesions affecting the scalp, facial, inguinal region, buttocks and lower extremities that has material basis in compound heterozygous mutation in the MBTPS1 gene on chromosome 1p21.

Associated genes (1):
- mbtps1.L (membrane bound transcription factor peptidase, site 1 L homeolog): implicated via orthology, IEA based on MBTPS1 (Hsa)

Identifier: DOID:0070789
Synonyms: CAOP; CAOP syndrome
Parent terms: is a autosomal recessive disease; is a syndrome
